Organism: Danio rerio
Source: Alliance of Genome Resources disease annotations
Evidence codes: IEA electronic annotation

Associated genes (6):
- crp7 (C-reactive protein 7): marker via orthology, IEA based on CRP (Hsa)
- crp4 (C-reactive protein 4): marker via orthology, IEA based on CRP (Hsa)
- crp5 (c-reactive protein, pentraxin-related 5): marker via orthology, IEA based on CRP (Hsa)
- crp3 (C-reactive protein 3): marker via orthology, IEA based on CRP (Hsa)
- apcs (amyloid P component, serum): marker via orthology, IEA based on CRP (Hsa)
- crp6 (C-reactive protein 6): marker via orthology, IEA based on CRP (Hsa)

Disease: pharyngoconjunctival fever
A viral infectious disease that results in infection located in pharynx or located in conjunctiva, has material basis in Human adenovirus 3 or 7, serotypes of Mastadenovirus blackbeardi, which are transmitted by droplet spread of respiratory secretions or transmitted by fomites. The infection has symptom fever, has symptom lymphadenopathy of the neck, and has symptom headache.
Identifier: DOID:13801
Synonyms: adenoviral pharyngoconjunctivitis; human adenovirus infection; pharyngo conjunctival fever
Parent terms: is a conjunctival disease; is a Adenoviridae Infections
